# PTF1A (pancreas associated transcription factor 1a)

Organism: Homo sapiens
Source: ChEA3 tissue library, innate immunity
Content: genes co-expressed with the factor in samples of this tissue

Co-expressed genes (300):
IRX1 IRX2 NRG3 ZIC2 CTNND2 GRIA4 DDAH1 GNG2 NREP GPM6B DNER ZIC1 ATP1A2 SYT13 CD24 CNTN1 BNIP3 STK39 MAPK10 MYCN SNAP91 PKIA PAK3 PLPPR5 SLAIN1
CTNNA2 FIBIN KIF21A EPB41L4B LRIG1 GPM6A PPFIA2 KIAA1549L SCHIP1 SLC17A6 TMEFF1 MEGF10 KLHDC8A SLC35F1 NADK2 POU4F1 GNAO1 PRR36 NSG2 CXADR NEUROD6 DPYSL3 SIX2 MAP6 TMEM47
SLC16A14 ADGRB3 RCOR2 POU3F2 C2orf72 CERS1 LRP4 RBFOX1 NRXN1 TUBB2B KIAA0408 SEPTIN3 SOX9 PHYHIPL NEO1 AKAP6 CASK RGMB B3GALNT1 STMN2 PTN LDB2 CRMP1 UBE2QL1 TMEM35A
PDZRN3 NOVA1 GRIA1 AGAP1 TSPAN5 ID4 SOX1 STOX2 EFNB3 SEZ6L ZIC3 PFN2 DCX HS6ST3 RAB3C TUB MTURN CALB2 CRISPLD1 SORBS1 NPAS3 EBF3 SNCAIP IGFBP2 CPE
SEMA6A FLRT3 CDH2 ELAVL4 REEP1 CACNA2D1 POU3F3 CCDC184 SERTAD4 SOBP PTPRN2 ARHGAP21 EBF2 CSPG5 PPP1R3C RFX4 CACHD1 VANGL2 SOX11 PTPRD MTSS2 WNT3 RAB6B HMGCLL1 FNBP1L
ELAVL2 TMEM178B UNC5D DPP10 ADGRG1 MAPT TCAF1 SYT4 RAB9B HABP4 CLIP3 NCAN ST8SIA2 FEZ1 RCN2 SDK1 CHL1 FGF11 PSD2 DIRAS1 NDRG4 NFIA TUBB4A LMTK3 HTATSF1
TTC3 NAP1L3 CDK5R1 USP22 SCN3B SCD5 PHF21B ZNF711 NUDT11 KIF3C GALNT8 AUTS2 NOL4 MN1 PGAP4 PPP2R2B TRIM2 MAP9 KCNQ2 INA WNT7A RP11-382A20.3 OLFM1 DIRAS3 NXPH4
SBK1 SYT11 FAM171A1 DLG2 PAK5 RBFOX2 NEUROG2 CCDC3 APLP1 ADCYAP1 LIFR FSTL5 ROBO2 CADPS JAM2 GABRA2 PCDHGB6 MAP2 SGCB KIF3A GRIA2 FAM171A2 MAGI1 ARFGEF3 NCAM2
ATCAY GRIK5 POU3F4 WNK3 TAGLN3 MARCHF4 PDE9A CNN3 PAM SV2A NAPB QKI NLGN4X MORN4 ZNF536 KIF5C CIMAP3 ROBO1 STMN4 KIT DACH1 NUDT10 TTYH1 PLPPR4 DCLK2
ABAT ENO2 NRXN2 RAB3A CSRNP3 IGSF3 JPH4 HMGN1 KLC1 KCNQ3 TFAP2B MCF2L KAZN VAT1L EDNRB ATP1A3 PTPRZ1 ASXL3 KIF1A NRCAM DLG5 FAM171B BRSK2 KIF26B ABI2
NBEA BASP1 CLVS2 LYPD1 NFIB NHLH1 SOX4 NCKAP1 TMSB15A IGFBPL1 MBOAT2 RUNX1T1 ZNF853 PNMA8A KIF5A MLLT11 GDPD2 PCP4L1 ARHGAP35 B4GAT1 TMEM132C SHROOM2 NKAIN1 SLC4A4 CASD1
SOX2 ANK2 PARD3B CPLX2 L1CAM APBA2 DZIP1 NOVA2 GNG3 FYN TMOD2 LRRC7 IGSF11 ADCY5 NTM KLHL1 GRIA3 SYT1 ADCY1 NLGN3 MAST1 RFTN2 PAX3 C11orf87 NR2F2
